Relations of Homo sapiens RNF40 in curated interaction databases, through Pathway Commons

RNF40 interacts with AKT1 (BioGRID) [PMID 35831314]; ALYREF (BioGRID) [PMID 35271311]; AMOTL2 (IntAct/BioGRID) [PMID 25416956, 32296183]; ANGPT4 (BioGRID) [PMID 33961781]; AR (IntAct/BioGRID) [PMID 22155569, 33640491, 34585037, 35785414]; ATG101 (BioGRID) [PMID 34502089]; ATM (BioGRID) [PMID 21362549]; BBLN (BioGRID) [PMID 35271311]; BCLAF1 (BioGRID) [PMID 35271311]; BET1 (HPRD) [PMID 16189514]; BORCS6 (BioGRID) [PMID 26186194]; BRAP (BioGRID) [PMID 35831314]; BRCC3 (BioGRID) [PMID 35831314]; BRD4 (BioGRID) [PMID 32416067]; BRK1 (BioGRID) [PMID 33961781]; CAND1 (BioGRID) [PMID 35831314]; CAPZB (BioGRID) [PMID 35831314]; CCDC115 (BioGRID) [PMID 33961781]; CCDC146 (IntAct/BioGRID) [PMID 25416956]; CCDC85A (BioGRID) [PMID 33961781]; CCT2 (BioGRID) [PMID 35831314]; CCT7 (BioGRID) [PMID 35831314]; CDC73 (BioGRID) [PMID 22021426]; CDK8 (IntAct) [PMID 29568061]; CDK9 (BioGRID) [PMID 24837678].
RNF40 interacts with CENPO (IntAct) [PMID 10688190, 19447967]; CEP350 (BioGRID) [PMID 35271311]; CFAP184 (BioGRID) [PMID 33961781]; CIAPIN1 (BioGRID) [PMID 26344197]; CIT (BioGRID) [PMID 31586073]; CLEC4M (HPRD) [PMID 16189514]; CMTR1 (BioGRID) [PMID 26344197]; COG6 (IntAct/BioGRID) [PMID 28514442, 33961781]; COMMD4 (BioGRID) [PMID 33875784]; CSDE1 (BioGRID) [PMID 35831314]; CTNNBL1 (BioGRID) [PMID 35271311]; CUL4A (BioGRID) [PMID 35303054]; DCUN1D1 (BioGRID) [PMID 35831314]; DDB1 (BioGRID) [PMID 29507117]; DDX5 (BioGRID) [PMID 35271311, 35831314]; DISC1 (IntAct/BioGRID) [PMID 31413325, 32296183, 33961781]; DNAJB11 (BioGRID) [PMID 35831314]; DSN1 (IntAct/BioGRID) [PMID 26186194, 28514442, 33961781]; DUSP29 (IntAct/BioGRID) [PMID 32296183]; EEF1D (BioGRID) [PMID 30649429]; EFTUD2 (BioGRID) [PMID 28515276, 35271311]; EGLN3 (BioGRID) [PMID 26972000]; EIF4B (BioGRID) [PMID 35831314]; ELOA (BioGRID) [PMID 35831314]; ELOB (BioGRID) [PMID 35831314].
RNF40 interacts with EP300 (BioGRID) [PMID 33742100]; EPS15L1 (BioGRID) [PMID 33961781]; ERH (BioGRID) [PMID 35271311]; ESR1 (BioGRID) [PMID 24441044]; EWSR1 (BioGRID) [PMID 24999758]; FAM50A (BioGRID) [PMID 35271311]; FASN (BioGRID) [PMID 35831314]; FBXL19 (BioGRID) [PMID 28453857]; FBXO38 (BioGRID) [PMID 30804394]; FBXO4 (BioGRID) [PMID 35831314]; FBXO7 (BioGRID) [PMID 35831314]; FCGR3A (BioGRID) [PMID 26186194, 33961781]; FHIP2A (IntAct) [PMID 34882091]; FNTA (BioGRID) [PMID 35831314]; FOXC1 (BioGRID) [PMID 34551306]; G0S2 (BioGRID) [PMID 33961781]; GAPDHS (BioGRID) [PMID 33961781]; GNB2 (BioGRID) [PMID 37689310]; GTF2H5 (IntAct/BioGRID) [PMID 26496610]; H2AC4 (BioGRID) [PMID 37633270]; H2AC8 (BioGRID) [PMID 37633270]; H2BC21 (BioGRID) [PMID 16307923, 24837678, 29507117]; H2BC3 (BioGRID) [PMID 37633270]; H4C1 (BioGRID) [PMID 30804502]; H4C11 (BioGRID) [PMID 30804502].
RNF40 interacts with H4C12 (BioGRID) [PMID 30804502]; H4C13 (BioGRID) [PMID 30804502]; H4C14 (BioGRID) [PMID 30804502]; H4C15 (BioGRID) [PMID 30804502]; H4C16 (BioGRID) [PMID 30804502]; H4C2 (BioGRID) [PMID 30804502]; H4C3 (BioGRID) [PMID 30804502]; H4C4 (BioGRID) [PMID 30804502]; H4C5 (BioGRID) [PMID 30804502]; H4C6 (BioGRID) [PMID 30804502]; H4C8 (BioGRID) [PMID 30804502]; H4C9 (BioGRID) [PMID 30804502]; HDAC1 (BioGRID) [PMID 34709266]; HNF4A (BIND) [PMID 14988562]; HNRNPLL (IntAct/BioGRID) [PMID 28514442, 33961781]; HNRNPR (BioGRID) [PMID 35271311]; HSP90AA1 (BioGRID) [PMID 22939624]; HSP90AB1 (IntAct) [PMID 22939624]; HSPA5 (IntAct/BioGRID) [PMID 26496610]; HTATIP2 (BioGRID) [PMID 35831314]; HTT (IntAct) [PMID 17500595, 32814053]; IER2 (BioGRID) [PMID 26186194]; IFI16 (BioGRID) [PMID 31665637]; IFNAR2 (BioGRID) [PMID 35794827]; IL36A (IntAct/BioGRID) [PMID 26186194, 28514442, 33961781].
RNF40 interacts with IMPDH2 (BioGRID) [PMID 35831314]; INSYN1 (BioGRID) [PMID 33961781]; INSYN2A (IntAct/BioGRID) [PMID 28514442, 33961781]; ISL1 (BioGRID) [PMID 31186351]; ITGA5 (BioGRID) [PMID 33961781]; ITSN1 (BioGRID) [PMID 22558309]; IWS1 (IntAct/BioGRID) [PMID 26496610]; KDM1A (BioGRID) [PMID 34709266]; KIF11 (BioGRID) [PMID 27557628]; KLC3 (IntAct/BioGRID) [PMID 26496610]; KNSTRN (BioGRID) [PMID 33961781]; KRT38 (BioGRID) [PMID 33961781]; KRT82 (BioGRID) [PMID 33961781]; KXD1 (BioGRID) [PMID 33961781]; LRRK2 (IntAct) [PMID 31046837]; LTF (BioGRID) [PMID 24981860]; LURAP1 (BioGRID) [PMID 33961781]; MAGEA9 (BioGRID) [PMID 33961781]; MAGEA9B (BioGRID) [PMID 33961781]; MAGOHB (BioGRID) [PMID 35271311]; MAPT (IntAct) [PMID 26269332]; MARCKS (BioGRID) [PMID 30942445]; MBIP (BioGRID) [PMID 26186194]; MCMBP (BioGRID) [PMID 35831314]; MED21 (IntAct/BioGRID) [PMID 28514442, 33961781].
RNF40 interacts with MED4 (BioGRID) [PMID 33961781]; MEOX2 (BioGRID) [PMID 26871637]; METTL3 (BioGRID) [PMID 35271311]; MIB1 (BioGRID) [PMID 31462741]; MKNK1 (BioGRID) [PMID 35271311]; MORC1 (IntAct/BioGRID) [PMID 26186194, 28514442, 33961781]; MPO (BioGRID) [PMID 24981860]; MSL1 (BioGRID) [PMID 24837678]; MSL2 (BioGRID) [PMID 24837678]; MTNR1B (IntAct/BioGRID) [PMID 26514267]; MYC (BioGRID) [PMID 30415952]; NAPA (BioGRID) [PMID 35831314]; NCBP1 (IntAct/BioGRID/HPRD) [PMID 16189514, 32296183, 35271311]; NCBP2 (BioGRID) [PMID 29395067]; NELL2 (IntAct/BioGRID) [PMID 28514442, 33961781]; NFIC (BioGRID) [PMID 35831314]; NINL (BioGRID) [PMID 32296183]; NOMO1 (BioGRID) [PMID 35271311]; NOTCH1 (IntAct/BioGRID) [PMID 23022380]; NSUN2 (BioGRID) [PMID 35831314]; NTRK1 (BioGRID) [PMID 25921289]; NUMA1 (BioGRID) [PMID 35831314]; NUP58 (IntAct/BioGRID) [PMID 28514442, 33961781]; NUP62 (BioGRID) [PMID 33961781]; NXF1 (BioGRID) [PMID 22658674].
RNF40 interacts with OIP5 (IntAct/BioGRID) [PMID 26186194, 28514442, 33961781]; OLFM2 (IntAct/BioGRID) [PMID 28514442, 33961781]; OTUB1 (BioGRID) [PMID 35831314]; PAF1 (BioGRID) [PMID 24837678]; PARN (BioGRID) [PMID 29395067]; PDRG1 (BioGRID) [PMID 35271311]; PEDS1 (BioGRID) [PMID 35831314]; PEDS1-UBE2V1 (BioGRID) [PMID 35831314]; PFDN2 (BioGRID) [PMID 35831314]; PFN2 (BioGRID) [PMID 35831314]; PHACTR2 (BioGRID) [PMID 35831314]; PHF21A (BioGRID) [PMID 34709266]; PHF21B (IntAct/BioGRID) [PMID 24981860]; PKN1 (BioGRID) [PMID 35271311]; PKNOX1 (IntAct) [PMID 35914814]; PLCG1 (BioGRID) [PMID 26344197]; PLEKHA4 (BioGRID) [PMID 31091453]; PLEKHO2 (BioGRID) [PMID 26186194]; PLRG1 (BioGRID) [PMID 35271311]; POLR3H (BioGRID) [PMID 33961781]; PRKN (BioGRID) [PMID 35256949]; PRPF19 (BioGRID) [PMID 35271311]; PRPF8 (BioGRID) [PMID 35271311]; PRSS55 (BioGRID) [PMID 26496610]; PRTN3 (BioGRID) [PMID 24981860].
RNF40 interacts with PSMB1 (BioGRID) [PMID 35831314]; PSMC3 (IntAct/BioGRID) [PMID 30021884]; PTPN1 (BioGRID) [PMID 35831314]; RAD23A (BioGRID) [PMID 19292762]; RAD50 (BioGRID) [PMID 35831314]; RB1 (IntAct/BioGRID/HPRD) [PMID 10944455]; RBM12 (BioGRID) [PMID 35271311]; RBM12B (BioGRID) [PMID 33961781]; RBM15 (BioGRID) [PMID 35271311]; RBM8A (BioGRID) [PMID 35271311]; RCOR1 (BioGRID) [PMID 34709266]; RHOBTB1 (BioGRID) [PMID 31871319]; RIGI (BioGRID) [PMID 32513696]; RNF20 (IntAct/BioGRID) [PMID 16307923, 19410543, 21329877, 21362549, 22155569, 24441044 and 8 more]; RNGTT (BioGRID) [PMID 29395067]; RNPS1 (BioGRID) [PMID 35271311]; ROCK1 (BioGRID) [PMID 35831314]; RPS6KB1 (BioGRID) [PMID 35831314]; RUFY1 (BioGRID) [PMID 35831314]; S100P (BioGRID) [PMID 33961781]; SAFB (BioGRID) [PMID 35271311]; SAFB2 (BioGRID) [PMID 35271311]; SEPTIN2 (BioGRID) [PMID 26344197]; SERINC5 (BioGRID) [PMID 35474067]; SFR1 (IntAct/BioGRID) [PMID 25416956, 33961781].
RNF40 interacts with SIRT6 (BioGRID) [PMID 24169447, 34244565]; SKIC8 (BioGRID) [PMID 26344197]; SMG7 (BioGRID) [PMID 29395067]; SMU1 (BioGRID) [PMID 29507117]; SNAP29 (IntAct/BioGRID) [PMID 26186194, 28514442, 33961781]; SNAPC4 (BioGRID) [PMID 33961781]; SNRNP200 (BioGRID) [PMID 35271311]; SNX2 (BioGRID) [PMID 26344197]; SNX32 (IntAct/BioGRID) [PMID 28514442, 33961781]; SPEN (BioGRID) [PMID 35271311]; SRRT (BioGRID) [PMID 35271311]; SRSF9 (BioGRID) [PMID 35271311]; STUB1 (BioGRID) [PMID 35831314]; STX1A (BioGRID) [PMID 12121982]; STX1B (HPRD) [PMID 12121982]; SUPT5H (BioGRID) [PMID 29395067]; SUPT6H (BioGRID) [PMID 24441044]; SYCE1 (BioGRID) [PMID 33961781]; SYT6 (BioGRID) [PMID 33961781]; TALDO1 (BioGRID) [PMID 26186194]; TCP10L (IntAct/BioGRID) [PMID 28514442, 33961781]; TERF1 (BioGRID) [PMID 20811636]; TERF2 (BioGRID) [PMID 20811636]; TERF2IP (BioGRID) [PMID 34079125]; TEX13A (IntAct/BioGRID) [PMID 28514442, 33961781].
RNF40 interacts with TFPT (BioGRID) [PMID 33961781]; THOC1 (BioGRID) [PMID 35271311]; THOC7 (BioGRID) [PMID 35271311]; THRAP3 (BioGRID) [PMID 35271311]; TIPARP (BioGRID) [PMID 35439318]; TIPRL (BioGRID) [PMID 35831314]; TOP3B (BioGRID) [PMID 35748872]; TP53 (IntAct/BioGRID) [PMID 19410543, 31152661, 33868474, 34795231]; TPD52L1 (BioGRID) [PMID 35831314]; TRABD (BioGRID) [PMID 26186194]; TRAF2 (BioGRID) [PMID 35831314]; TRAIP (BioGRID) [PMID 26781088]; TRIM33 (BioGRID) [PMID 36261009]; TRIM51 (IntAct/BioGRID) [PMID 16189514]; TRIM67 (BioGRID) [PMID 36215168]; TSC22D3 (BioGRID) [PMID 35271311]; TXNDC5 (BioGRID) [PMID 26344197]; UBA1 (IntAct) [PMID 19410543]; UBB (IntAct/BioGRID) [PMID 19410543, 35271311]; UBE2A (IntAct/BioGRID) [PMID 19410543, 24837678, 25582440, 28031328, 35271311, 37633270]; UBE2B (IntAct/BioGRID) [PMID 19410543, 25582440, 27569044, 37633270]; UBE2D2 (BioGRID) [PMID 29643511]; UBE2E1 (BioGRID) [PMID 16307923, 35831314]; UBE2I (BioGRID) [PMID 25416956, 32296183]; UBE2L6 (BioGRID/HPRD) [PMID 12121982].
RNF40 interacts with UBE2N (BioGRID) [PMID 35831314]; UBE2S (IntAct/BioGRID) [PMID 26496610]; UBE2V1 (BioGRID) [PMID 35831314]; UPF1 (BioGRID) [PMID 35831314]; UQCRHL (IntAct/BioGRID) [PMID 30021884]; USP15 (IntAct/BioGRID) [PMID 19615732, 24526689, 28276505, 33961781]; VIRMA (BioGRID) [PMID 29395067, 29507755, 35271311]; WAC (IntAct/BioGRID) [PMID 21329877, 28514442, 33961781, 35271311]; WASHC3 (IntAct/BioGRID) [PMID 28514442, 33961781]; WHAMMP3 (BioGRID) [PMID 33961781]; WIF1 (BioGRID) [PMID 33961781]; WNT4 (BioGRID) [PMID 26186194]; WTAP (BioGRID) [PMID 35271311]; XPNPEP1 (BioGRID) [PMID 26344197]; YTHDC1 (BioGRID) [PMID 35271311]; ZC3H11A (BioGRID) [PMID 35271311]; ZC3H13 (BioGRID) [PMID 35271311]; ZC3H18 (BioGRID) [PMID 35271311]; ZCCHC12 (IntAct/BioGRID) [PMID 32296183]; ZNF232 (IntAct/BioGRID) [PMID 28514442, 33961781]; ZNF326 (BioGRID) [PMID 35271311]; ZNF451 (IntAct/BioGRID) [PMID 16189514]; ZNF460 (BioGRID) [PMID 33961781]; ZNF598 (BioGRID) [PMID 28685749]; ZRANB1 (BioGRID) [PMID 35944360].
RNF40 is in a complex with RNF20 (CORUM) [PMID 16307923]; UBE2E1 (CORUM) [PMID 16307923].